# cfa-miR-107

Organism: Canis lupus familiaris
Source: miRDB v6.0
Method: targets predicted by MirTarget, scored from 50 to 100; a score above 80 is most likely real

Predicted targets, score 80 to 90 (39):
ATL2, SLC25A21, UBE2A, NUDCD2, AXIN2, GABRG2, EIF4B, CSNK1G2, PACSIN1, FBXW7, CAPS2, SH3BP4, TACC1, SUN2, TMEM260, FAM217B, ANO3, ATP11C, MYH9, ARMC1, RAB1B, PHYHIPL, ZDHHC16, FLOT2, RASSF8,
DCUN1D3, HIGD1A, LDHA, ATMIN, TJP1, PRND, ARL13B, HERC2, PRKAR1B, CORO2B, C2CD5, GGA3, PPP6C, PAQR5

Predicted targets, score 90 to 100 (17):
JAKMIP2, MAPK8, MED26, CEP44, COQ3, TDG, PLEKHA1, PPP4R3B, BTRC, TWF1, SLC45A4, LYSMD4, KIF21A, SPATS2L, FGF10, GPC6, RNF38

Transcript models since retired from RefSeq, score 80 or more (137):
- XM_003433555
- XM_003435186
- XM_005616752
- XM_005616755
- XM_005617371
- XM_005617372
- XM_005617587
- XM_005618049
- XM_005618050
- XM_005618051
- XM_005618052
- XM_005618053
- XM_005618057
- XM_005618058
- XM_005618202
- XM_005618203
- XM_005618299
- XM_005618898
- XM_005618899
- XM_005620032
- XM_005620033
- XM_005620034
- XM_005621307
- XM_005621308
- XM_005621454
- XM_005621930
- XM_005623066
- XM_005623067
- XM_005623332
- XM_005623333
- XM_005623334
- XM_005623335
- XM_005624269
- XM_005624270
- XM_005625638
- XM_005625857
- XM_005626115
- XM_005626524
- XM_005626810
- XM_005626811
- XM_005626812
- XM_005626815
- XM_005626816
- XM_005629339
- XM_005632736
- XM_005635639
- XM_005635640
- XM_005635642
- XM_005635783
- XM_005635784
- XM_005636171
- XM_005636806
- XM_005639340
- XM_005639342
- XM_005639343
- XM_005640506
- XM_005640507
- XM_005641885
- XM_014106662
- XM_014107537
- XM_014107538
- XM_014107539
- XM_014107540
- XM_014108305
- XM_014108525
- XM_014108542
- XM_014108543
- XM_014108544
- XM_014108545
- XM_014108546
- XM_014108555
- XM_014108899
- XM_014108914
- XM_014108915
- XM_014108916
- XM_014108917
- XM_014108918
- XM_014110126
- XM_014110127
- XM_014111046
- XM_014112132
- XM_014112134
- XM_014112144
- XM_014112147
- XM_014112149
- XM_014112153
- XM_014112155
- XM_014112260
- XM_014112283
- XM_014112337
- XM_014112384
- XM_014112820
- XM_014112821
- XM_014112822
- XM_014112823
- XM_014113242
- XM_014115017
- XM_014115679
- XM_014115688
- XM_014115851
- XM_014116140
- XM_014116492
- XM_014116616
- XM_014116793
- XM_014117234
- XM_014117235
- XM_014117236
- XM_014117237
- XM_014117238
- XM_014117240
- XM_014117260
- XM_014117715
- XM_014117861
- XM_014118510
- XM_014119512
- XM_014119702
- XM_014119796
- XM_014120778
- XM_014122223
- XM_014122293
- XM_531833
- XM_532322
- XM_534280
- XM_534555
- XM_534592
- XM_534599
- XM_539054
- XM_542901
- XM_546000
- XM_546056
- XM_843366
- XM_844953
- XM_845018
- XM_845041
- XM_845243
- XM_857278
- XM_863433
